Silicosis
Homo sapiens, Enrichr library Rare Diseases AutoRIF Gene Lists

Set type: genes associated with a disease
Resource: https://amp.pharm.mssm.edu/geneshot/

Genes (109):
KL, CCL2, REN, NODAL, PIP, IL10, CARS1, FEV, IL13, GEM, HLA-DPB1, HGF, MMP13, MARS1, PRKN, IL4, SMAD7, SMAD2, PGD, MIP, HMGB1, TST, PAH, ASL, MPO,
INS, TLR4, TIMP1, IL18, BAD, IL6, SRI, CRP, HLA-DRB1, ZC3H12A, CYP1A1, NTM, FGF2, KY, TF, NOS2, BAX, TGFB1, POMC, MUSK, CAD, CASP1, CCL4, TNF, STRADA,
IL17C, ACE, MSC, C3, SCGB1A1, CD36, MMP9, HMOX1, FASLG, CD4, ADA, TTL, CD14, IL1B, PCNA, FOXP3, FAS, BCL2, AHR, MAL, RHO, FOS, MARCO, NLRP3, BOLL,
CAST, CASP3, MMP2, CHIA, LPO, GAL, CD68, CA2, MYD88, CD69, HLA-DQB1, CCL3, REL, HLA-B, ANG, IL16, GAN, MICA, EGR1, TP53, ARC, BLM, POR, APC, HP,
CCN2, NFKBIA, SMAD3, PRX, PAM, PTGS2, CASP8, EGF, HLA-A
